# epibranchial placode

Organism: Danio rerio
Source: FishEnrichr library Phenotype GeneRIF
Set type: genes linked to the term through PubMed papers that mention both

Genes (13):
- sox2 (SRY-box transcription factor 2)
- fgf3 (fibroblast growth factor 3)
- fgf10a (fibroblast growth factor 10a)
- irx4a (iroquois homeobox 4a)
- pax8 (paired box 8)
- tfap2a (transcription factor AP-2 alpha)
- pitx3 (paired-like homeodomain 3)
- fgf10b (fibroblast growth factor 10b)
- foxi1 (forkhead box i1)
- sox3 (SRY-box transcription factor 3)
- pax2a (paired box 2a)
- fgf24 (fibroblast growth factor 24)
- dlx3b (distal-less homeobox 3b)
